regulation of branching involved in salivary gland morphogenesis by extracellular matrix-epithelial cell signaling
Mus musculus, Gene Ontology annotations

Any process that modulates the rate, frequency, or extent of salivary gland branching as a result of the transfer of information from the extracellular matrix to the epithelium of the salivary gland.

Identifier: GO:0060668
Synonyms: regulation of branching involved in salivary gland morphogenesis by extracellular matrix-epithelial cell signalling
Parent terms: is a extracellular matrix-cell signaling; is a regulation of branching involved in salivary gland morphogenesis
Aspect: biological process
Evidence codes: IDA direct assay

Genes annotated directly (1):
- Ntn4 (netrin 4): acts upstream of or within, IDA PMID:17588941
